Organism: Homo sapiens
Source: miEAA, miRTarBase mature

microRNAs (4):
- hsa-miR-324-3p
- hsa-miR-331-3p
- hsa-miR-125b-5p
- hsa-miR-193b-3p

microRNA set: COX7C
